# Charcot-Marie-Tooth disease type 2B2 ORPHA:101101

Organism: Homo sapiens
Source: Enrichr library Orphanet Augmented 2021
Set type: genes associated with a disease
Resource: http://www.orphadata.org/

Genes (100):
BICRA, FBXL6, STK11IP, GNB2, TRAPPC14, TRABD, KMT2B, DNM2, MBD6, BRAT1, CPSF1, ZFTRAF1, SLC75A1, LMF2, RNF126, GLI4, CNOT3, ATP13A1, SPPL2B, NDOR1, CCDC9, CAPN10, FAAP100, CLASRP, CLCN7,
DCAF15, FBRS, XAB2, ABHD16B, RAVER1, CCDC61, GAK, LRWD1, HGS, TMEM86B, GRK2, PRKD2, PPP6R1, TSC22D4, SYMPK, PNKP, LRCH4, NBEAL2, CAPN15, ABCA7, PPP1R12C, CSNK1D, MED25, REXO1, MIIP,
RNF31, SF3A2, STRN4, CSNK1G2, TAF1C, HSF1, ZC3H3, STARD3, MAP2K2, CSK, SELENOO, RHOT2, RFX1, PCNX3, ZNF628, SIRT6, ANAPC2, FZR1, TMEM259, ATG2A, SBNO2, MED16, PTOV1, AXIN1, DHX34,
MAP1S, MED15, MAP2K7, PNPLA6, SNRNP70, TELO2, SAP25, ARHGEF1, E4F1, ARRDC1, PRR14, EML3, ZNF865, OGFR, UBALD1, MAP3K11, PNPLA2, KMT5C, TEPSIN, TYK2, IRF3, HDAC10, PIDD1, SHKBP1, INO80E
